Organism: Danio rerio
Source: ZFIN single-gene phenotypes, by affected structure or process
Aspect: molecular function

Genes whose perturbation gives this phenotype (2):
- hdac3 (histone deacetylase 3): (increased occurrence) AB + MO1-hdac3 ZDB-PUB-140710-1
- ncor2 (nuclear receptor corepressor 2): (increased occurrence) AB + MO1-ncor2 ZDB-PUB-140710-1

Phenotype: histone H3K27 acetyltransferase activity
Catalysis of the reaction: acetyl-CoA + histone H3 L-lysine (position 27) = CoA + histone H3 N6-acetyl-L-lysine (position 27).
Identifier: GO:0044017
Synonyms: histone acetylase activity (H3-K27 specific); histone acetyltransferase activity (H3-K27 specific); histone H3-K27 acetyltransferase activity; histone lysine N-acetyltransferase activity (H3-K27 specific)
Parent terms: is a histone H3 acetyltransferase activity
